# Benzoyl glucuronide (Benzoic acid)

Organism: Homo sapiens
Source: Harmonizome dataset HMDB Metabolites of Enzymes
Set type: metabolite
Association: protein-metabolite associations by manual literature curation
Measurement: association by literature curation

Genes (18):
GUSB UGT1A1 UGT1A10 UGT1A3 UGT1A4 UGT1A5 UGT1A6 UGT1A7 UGT1A8 UGT1A9 UGT2A1 UGT2A3 UGT2B11 UGT2B15 UGT2B17 UGT2B28 UGT2B4 UGT2B7

Link: http://www.hmdb.ca/metabolites/HMDB10324
